# SUCO

Organism: Homo sapiens
Source: miEAA, miRTarBase mature

microRNAs (61):
hsa-miR-106a-5p, hsa-miR-106b-5p, hsa-miR-10b-3p, hsa-miR-124-5p, hsa-miR-1245a, hsa-miR-128-3p, hsa-miR-142-3p, hsa-miR-17-5p, hsa-miR-183-5p, hsa-miR-20a-5p, hsa-miR-20b-5p, hsa-miR-216a-3p, hsa-miR-26b-5p, hsa-miR-27a-3p, hsa-miR-27b-3p, hsa-miR-302a-3p, hsa-miR-302a-5p, hsa-miR-302b-3p, hsa-miR-302c-3p, hsa-miR-302d-3p, hsa-miR-302e, hsa-miR-3681-3p, hsa-miR-372-3p, hsa-miR-373-3p, hsa-miR-383-5p,
hsa-miR-3942-3p, hsa-miR-3978, hsa-miR-4255, hsa-miR-4263, hsa-miR-4476, hsa-miR-4772-5p, hsa-miR-484, hsa-miR-4999-3p, hsa-miR-5002-5p, hsa-miR-5093, hsa-miR-5100, hsa-miR-513a-5p, hsa-miR-5197-5p, hsa-miR-519d-3p, hsa-miR-520a-3p, hsa-miR-520b-3p, hsa-miR-520c-3p, hsa-miR-520d-3p, hsa-miR-520e-3p, hsa-miR-526b-3p, hsa-miR-548a-3p, hsa-miR-548ar-3p, hsa-miR-548az-3p, hsa-miR-548az-5p, hsa-miR-548e-3p,
hsa-miR-548f-3p, hsa-miR-548g-3p, hsa-miR-548n, hsa-miR-548t-5p, hsa-miR-5582-3p, hsa-miR-576-5p, hsa-miR-6876-5p, hsa-miR-7158-5p, hsa-miR-8079, hsa-miR-93-5p, hsa-miR-95-5p
